Choline kinase (CHKA)
Therapeutic Target Database, clinical trial target

Gene: CHKA
Synonyms: ChoK; CHKA; CHETK-alpha
Class: Kinase
EC number: EC 2.7.1.32
Function: Has a key role in phospholipid biosynthesis and may contribute to tumor cell growth. Catalyzes the first step in phosphatidylcholine biosynthesis. Contributes to phosphatidylethanolamine biosynthesis. Phosphorylates choline and ethanolamine. Has higher activity with choline.

Drugs by highest clinical status
Phase 1: TCD-717 (inhibitor)
